microRNA: mmu-miR-7014-5p
Species: Mus musculus
Database: DIANA-TarBase v9

Targets supported by HITS-CLIP (1):
Sik1
